Gene set: polyol biosynthetic process
Species: Homo sapiens
Database: Harmonizome dataset GO Biological Process Annotations 2025
Description: The chemical reactions and pathways resulting in the formation of a polyol, any alcohol containing three or more hydroxyl groups attached to saturated carbon atoms. (Gene Ontology, GO_0046173)
Link: http://amigo.geneontology.org/amigo/term/GO:0046173
Set type: biological process
Association: gene-biological process associations from curated gene annotations
Measurement: association by literature curation

Genes (15):
ACER3, CYP27A1, CYP27B1, CYP2R1, IP6K1, IP6K2, IP6K3, IPMK, IPPK, ISYNA1, ITPKA, ITPKB, ITPKC, PPIP5K1, PPIP5K2
